abducens nerve formation
Rattus norvegicus, Gene Ontology annotations

The process that gives rise to the abducens nerve. This process pertains to the initial formation of a structure from unspecified parts. The motor function of the abducens nerve is to contract the lateral rectus which results in abduction of the eye.

Identifier: GO:0021599
Parent terms: is a cranial nerve formation; part of abducens nerve morphogenesis
Aspect: biological process
Evidence codes: IEA electronic annotation; ISO sequence orthology; ISS sequence or structural similarity

Genes annotated directly (2):
- Hoxa1 (homeobox A1): involved in, ISO
- Mafb (MAF bZIP transcription factor B): involved in, ISS; IEA; ISO
